Organism: Homo sapiens
Source: Enrichr library Jensen DISEASES
Set type: genes associated with a disease
Resource: http://diseases.jensenlab.org/

Genes (18):
ATN1 FCN1 FCN3 MASP1 MASP2 MBL2 MYOD1 MYOG NCCRP1 NOD1 PGLYRP1 PGLYRP2 PGLYRP3 PGR PRM2 PRM3 RMST TNP1

Gene set: Progressive relapsing multiple sclerosis
